Organism: Homo sapiens
Source: ChEA3 tissue library, endocrine glands
Content: genes co-expressed with the factor in samples of this tissue

Co-expressed genes (300):
RP5-890O15.3, CTSLP2, RPSAP29, RP11-307L3.2, AC115617.2, TMEM39A, RP11-492D6.3, AC009302.2, RP11-158C21.2, CYLC2, CIPC, RPS24P13, CTD-2302E22.1, PPIAP1, ZNF304, LINC00933, TPI1P1, SPATA22, RP11-6B6.3, AC092106.1, RPL6P25, GDPD2, RPS6P21, MYLIP, RP11-349N19.2,
AC138517.6, NPM1P35, SSX5, VDAC1P4, MAGEA10, TPM3P9, AC109486.1, RP11-269M20.1, DDX12P, ZFP3, RP11-615I16.1, UBTFL9, APELA, ZNF354C, LL0XNC01-221F2.2, CFAP210, C3orf18, CTC-287O8.1, HORMAD1, RP11-362F19.2, RPSAP74, CTD-2207O23.10, BCOR, RPS4XP9, RPS6KL1,
CFAP157, PPIH, IFT88, SYCE2, RPL5P12, RP11-592N21.1, CDH10, CACNG2, POLR2J2, ZNF346, RPL9P18, ZNF394, PCDHB5, AL360294.1, ZNF578, MTND1P32, PAGE5, ZNF709, RANP4, RP11-775J23.2, SIN3A, PEX11A, RP11-762H8.2, RP11-266L9.1, SMC1B,
RP11-290L7.5, LRRC37A9P, SUDS3P1, RP11-257K9.8, RLN2, SUSD5, BRD7P4, HOXD10, MTMR8, ACSM6, SYNGR4, RPS11P6, RP11-467L19.8, CXorf58, PCDHB17P, OR8B6P, GARIN1B, GNMT, RP11-560B16.5, HSPD1P11, PAX3, OR8B7P, RP11-603B24.1, OR13C3, HERC2P7,
ENSAP1, DBNDD1, BCAT2, RP11-277P12.6, UBE2FP3, SPO11, RP11-177C12.4, HORMAD2, AC098831.4, RP11-1072N2.2, TMED4, RPS3AP1, PCDHB18P, DRGX, HNRNPA3P12, RP11-366M4.17, FNBP1L, RP11-138H8.4, RP11-123M21.2, RPS24P17, CTD-2384B9.1, ZNF92, RP13-580B18.2, HMGA1P3, OR3A1,
GABARAPL3, RPL12P34, RPL23AP28, RP3-514P16.1, KCNIP4, SLC8A3, RPS15AP12, FHP1, KRT8P31, RP11-295H24.3, DRC7, AC105052.1, RRP1B, REEP1, CT55, NLRP2, DDX50P2, HMGB1P41, ZNF649, RP11-2C24.5, RP11-829H16.5, RPL23AP62, RP11-118D22.3, PRG4, RPL10L,
TNNI3K, AL592183.1, PMS2P3, RP11-615J4.4, RPL6P7, ACTG1P19, RP11-325E14.5, DNMT3L, TEN1-CDK3, DNAI4, HSPA8P3, SPINK6, OR13C8, ZNF609, RP11-357G3.1, HIGD1AP18, PRSS42P, RP11-438P9.1, MSTN, CYP2D8P, TEX36, CCDC158, RP11-572M11.2, AC096582.9, RP11-429A20.2,
HCG9P5, RP11-708L7.7, TBX6, C1QBPP2, FRAT2, RP11-46P12.1, EGLN3, H2AC1, GS1-531I17.3, FPGT-TNNI3K, RP11-316E14.2, AC078899.3, OR7E23P, SMIM17, AC016700.4, FAM32BP, RP11-266E8.2, GNPATP, FGF20, RP5-1107A17.2, YY1, RPL37P10, RP11-114H24.4, CCT7P2, TRIM51,
FAUP2, GALR1, PALS1, DNAJC5G, RPL23AP83, RP11-65N13.6, HMGB1P9, RP11-692C23.1, RP11-524L6.2, RP4-800G7.1, HAUS1P1, U82695.5, DDX50, PTP4A1P6, ARID4A, RP11-526I8.2, RP3-399J4.2, TNFRSF19, ZNF490, RP11-694O4.1, HYAL4, CHMP4B, TM6SF2, KCNMB1, RP11-49G2.4,
PMS2P9, BTF3P11, MGAT4EP, RP11-641C17.1, RP11-677M14.5, GRHL1, ZNF725P, RP11-613M5.1, RNF5P1, EIF3KP2, DNAL1, CABP4, ZNF17, RP11-666O2.4, RPSAP18, OTUD6A, SCGB2A2, SNRPCP3, AC068134.10, RAD51AP2, TCAM1P, CTC-398G3.1, MAGEA11, RP1-101G11.2, FOXN1,
TNPO3, RP1-288M22.1, RPL31P15, AP000436.4, AC079809.2, MMADHC, RBM8B, HTR7P1, AC055876.1, PGAM1P4, RP1-309K20.6, LA16C-60G3.8, PHTF2, PCBP2P3, RP11-745I13.1, RP1-159M24.1, RP11-1259L22.2, RPL4P6, TCP11, C10orf95, CLK2P1, CPAP, NDUFA5P2, HMGB3P6, CKLF-CMTM1,
RP5-1106E3.1, RPS20P10, TXNL4B, PAGE2B, TLK2, RP11-129B9.1, RP11-386I14.3, NUP160, AL008723.1, SLC9A3, IL12B, ZSCAN25, ZDHHC22, USP37, RP11-389O22.4, TP73, ANKIB1, EEF1B2P4, CNBD2, RP11-874G11.1, GAPDHP20, ZNF587P1, LAMB4, BEST2, RP11-99A14.1

Transcription factor: ZIK1 (zinc finger protein interacting with K protein 1)
